microRNA set: dendrite arborization (GO:0140059)
Species: Homo sapiens
Database: miEAA, GO Annotations indirect mature

microRNAs (5):
hsa-miR-155-5p, hsa-miR-193b-3p, hsa-miR-223-3p, hsa-miR-335-5p, hsa-miR-7-5p
